Organism: Homo sapiens
Source: MSigDB 2026.2.Hs, GO biological process

Members (5):
LCT SI MGAM TREH MGAM2

Gene list: GOBP_DISACCHARIDE_CATABOLIC_PROCESS
disaccharide catabolic process
Exact source: GO:0046352
